Organism: Homo sapiens
Source: Harmonizome dataset ENCODE Transcription Factor Binding Site Profiles (part 2 of 2)
Set type: transcription factor binding site profile
Association: gene-transcription factor binding site profile associations by binding of transcription factor near transcription start site of gene in cell line
Measurement: transcription factor DNA-binding by ChIP-seq

Genes, continued:
PKNOX2 COL22A1 SFI1 SNORA24 MARCHF8 MATCAP1 EXOSC2 CNN3 EPHA7 METTL2B CCDC85A PRKCZ LAMA5 LPXN VPS35 SEC31B CYREN SV2B SOBP PRICKLE3 CIMIP2C IREB2 DDX6 TPD52L2 TXNRD2
PCDHB8 NUS1 STX3 FCHO2 LOC100507577 NPTX2 MIR153-1 ZNF20 DCC SUFU ITGA10 FBXO11 TTC31 CGB7 DGKH RARS1 PSG9 TIAM1 GSE1 CCDC144A MC5R MET LRRC46 FAM76B MAST1
PADI6 SLC2A7 SOX4 SLC25A42 SLC25A22 CEMIP SSBP1 ADAM11 GABBR2 PSG6 MFF PRKCSH MIR9-2HG CORO7 MIR4687 TMPRSS9 PAK6 SHBG CCBE1 TMEM64 GSS NEK5 UBAC1 UBR7 ANGPTL4
CELSR1 GPRIN1 SLC6A17 EIF4EBP1 TPMT NEMF CRELD1 CDC14A PCDHGA8 TBC1D9B MRPS27 FGD6 DNAH10 TOM1L1 CCT6A3P DMRTA1 DNAJC6 WNT4 POP7 ZNF34 CASP7 PDSS2 FBXO42 ARMCX6 RAB12
CES3 PPP1R9A CDKN2B MYL12A POLR1G RGS9 OR3A4P TTLL4 LOC729966 AP3M1 SRC KLRC4 ZNF282 ALG11 ADAMTSL2 RPL5 TRIM65 SLC25A4 MTFP1 HTR3B ANKRD11 TMEM184A TNFRSF10D ST13 ZMYM5
C15orf61 MGAT5B SLC25A18 IGFBP3 TM4SF18 ALDH1B1 MIR675 ARSK SLC66A1LP MOGS MYBL1 RET UNC5C CORO2A ISLR2 TRIR EIF2S3 RPL26L1 DDX27 FMN2 CUTA LIX1 LYRM9 SH3GL1 KAT2B
NCKAP1 CARNMT1 SLC17A5 CARMIL2 FLNB PPM1F SERF2 BCAT2 MAP2K1 IDUA FJX1 ALDH7A1 DNAAF2 PRSS38 DGAT2 CPNE8 C1orf210 ANKMY1 LOC100505622 UMODL1-AS1 ANO6 RUNDC3A SYT12 PLPP6 STARD10
THOC2 MT2A PPIL3 TPTE2P1 FLRT3 CFAP58 LPAR1 C1orf174 NPBWR1 H4C3 SPSB2 FAM201A AP4B1 OR13H1 TRIM2 KAT5 ARTN HGSNAT DEFB132 MYCN OGFRL1 TCP11 MAP1LC3C LDAF1 NAA38
ZNF593 ZNF219 GPHN SEBOX LTB4R2 ZNF221 BANK1 UBAC2-AS1 NXPH1 EMID1 ADCYAP1 BIVM LOC729609 VIPAS39 TMEM200B ZNF181 DGAT1 DEK DLL3 RILP SH3BGR RRP1 DTWD2 ZNHIT6 SYNM
MIR4695 DNASE1L2 NR2F1 LRRC59 MIR100HG ZNF791 TIPARP-AS1 TBC1D2 FAIM2 ZNF460 DISP3 MIR3654 BPI PRICKLE4 NEURL2 GPER1 RSBN1 KCND2 ANKH LZTR1 TIMM21 HS1BP3 CRY1 FAM89B BACE1
PMVK SLC22A23 KIAA0319L H2AC25 HSCB SCAMP1 RAMP1 ZNF185 GRWD1 NCOA7 GPR88 PCDHGB3 UNC5B CCPG1 PXYLP1 MIR17HG EPPIN-WFDC6 CCNDBP1 MED17 PDRG1 STAMBPL1 PPOX SMIM5 PABIR1 CCDC66
GPR35 SLC33A2 TMEM92 SCAP STBD1 PPIB NALF2 ALG3 ZNF747 ATXN7L2 MUCL1 LLGL2 M6PR HTR3A SNORD115-47 SRF BLVRB AP5S1 TRAPPC5 EMSY MAPK9 HAO2 MEST LSM11 LRRC71
ADM LOC283731 TSGA10 ECSIT RPE65 AMDHD1 ZNF573 MAGEA5P SLC9A7 FAM234B CCDC59 MIR449B TSEN54 UQCC4 DCP1B VEGFC FKBP11 PYM1 COL11A1 ASCL4 PAN2 P2RY2 TAFA3 RUVBL2 EP400
SCO1 PCDHA8 PHACTR4 ISY1 ARHGEF17 OLFML3 PITPNC1 NDRG4 SDC1 LRRC1 MAFA SLC24A3 SEC14L5 RABAC1 PBLD SPINK2 ZNF511 LMOD3 MEAK7 IRAK4 ENPP1 ATM TMEM201 SH3BP5L KLHDC8B
LOC100630918 MC1R TMEM18 MACROD2 AJUBA ATP8B3 CD38 ICOSLG SH2D3A APBA2 NSA2 CPEB3 ATXN7L3 PDK2 KITLG SNORD83A AP2A2 TAF1C SMIM45 FAM194C NFYA LOC100652770 ZFPM1 BIRC3 GNPDA1
KEL RELCH SLC16A6 H2AC21 ENDOG CHAF1A PARL POLI TMEM51-AS1 ANKRD9 APPL2 PCDHGA11 ZW10 NXPH3 EVI5L TPGS1 GPR173 CEBPG ZNF841 MIF SLC39A13 IFT38 SCARNA2 TRAPPC13 ZBTB4
CXADR MEAF6 NUDT18 SNORD116-9 PLA2G7 COG1 FAM124A FERMT1 SMIM29 VPS41 ATP6V0A1 CHD9 MIR4738 CEND1 LINC02875 SNORD83B NPY1R CTCFL MEGF10 PLEC ZEB2-AS1 ADAP2 MTO1 TMEM60 GBA1LP
CLTB SSU72 TRIM62 ESAM POC1B VIRMA BARX2 MTNR1A FBXO46 LIG3 MINPP1 CXCR3 MIR3913-2 ARL6IP1 DHX34 TADA1 ATXN1 NYAP1 LDHC DYSF GMFB TONSL LRRC38 LRRC49 TUBGCP2
SECISBP2 AGA SURF2 ANGPT1 MYL6 COL12A1 ITGB2 CDC42EP1 PSMD12 PSD2 ITGB3 SELENOS TTLL13 ATXN7L3B NASP CITED2 AIG1 FZD5 CHRND MINDY1 CPLANE1 POLR3A FOXE1 EXOC8 PRKAB2
SPATA20 KCTD11 KCNQ3 MRGPRX4 IGSF9 CREM RINT1 UBE2E3 ELOF1 GGPS1 LOC440117 MXI1 FAM32A M1AP FFAR1 SLC25A23 ACY1 YOD1 SSX2IP GPRC5B LOC439994 LDB1 DAB2 FAHD2A SMPDL3A
TDRKH TSPAN2 SERPINE1 RABEP1 WNT8A CCDC73 EOLA2 TBC1D10B ELAVL3 HPS6 DHTKD1 U2AF1L4 SORT1 VN1R2 GLIS2 F10 ASTL MIR18A LIN7B CDK14 CD300LG MAOA DUSP7 SMPX ELF5
BBS5 RBM4 XPNPEP3 CCNT2 LOC145783 MIR3074 SLC4A2 BMPR1A SAAL1 GABRB1 NSMCE4A FKBP10 SRD5A3 DYNC2H1 STARD7 ARHGAP4 CNTFR PCDHB7 BCL11B METTL21A RPLP0 LOC286190 C1QC C1GALT1 ADAMTS1
CALHM5 MIR3650 LHB TMEM116 MUCL3 SCN3B MARVELD1 KLK10 EPHX1 CFAP77 KCNS3 PIWIL3 UGT3A2 SLC25A37 MIR3197 PLAUR SRP54 ZNF620 MS4A15 RBM34 RPL18 DLGAP3 PRP4K ZNF234 MIR197
MIR4787 SPAG8 PDE8A VEGFA MARF1 CDC14B LOC100128531 SYK MIEN1 DDX60 ATL2 ACKR3 USB1 MIR1281 RNU5E-1 NPTX1 EPS8 TNFAIP8L2-SCNM1 MAP6D1 PPP4R2 CNPY1 ARHGEF40 CDR2L ARHGAP22 FXYD5
SNAR-F CCZ1 CHCHD5 ZAR1L CCDC39 DDX5 RASL11A SNHG9 IRAG1-AS1 MC3R FANCI SYNRG AP1S3 RERG CACHD1 SH3PXD2A DPYSL4 ARF5 DCAF17 HAUS6 AFDN-DT MAP3K6 MTERF1 EPHB4 VTA1
ZC3HAV1 CPD PPP1CB GLIPR2 RAB27A TRAPPC3 ZNF691 PCDHGA3 FLOT2 HELZ MIR759 SGPL1 MIR4672 ZNF251 MIR4514 INSM2 RIMS1 RCOR2 AQP7 UBQLN4 INSRR PAGE4 SLC15A1 ZCCHC18 RAB9A
FNTB EVC2 TMEM219 NRG2 KLHL25 CDCA8 POLG2 KRT8P41 ULK2 COX6C CACNG7 CHMP4C RHOT2 RBM4B CCDC117 STX8 ECEL1 ZNF702P MIR3614 NEURL3 CAPN5 CMIP TOMM22 PHF19 FIMP1
PTPN11 GPRASP2 DMAC2L B3GLCT HOXA10 SLC6A9 MTHFD2 SHISA7 RPL38 SARS2 SMYD3 APOL2 MELTF ZFP91 ITGA9 FOXN2 MMAA MTMR3 HAPLN2 KCNA1 CFAP276 HGFAC CPLANE2 KRTAP7-1 AVPR1B
PSCA GUSBP4 COL6A4P1 MED11 ZNRF3 SYN3 B3GALNT2 ADAM15 PCDHA4 KIZ DBIL5P PNISR NPAP1 AKAP1 NIPBL RPIA TP53I3 TSPAN6 HOXB6 DKKL1 PPL LENEP OPTN FGFR4 SEC62
ARPC5L PSG11 MIR762 TMOD4 ZBTB21 TEKT4 NKTR PARVA DIPK1A TMEM120A ARL5C ZBTB39 MEF2D FBXO21 NDST3 MIDN NUDT8 SMARCD1 THRB ZNF787 ANAPC2 WDR25 PANK2 PTBP3 MYL9
RPS29 ZNF438 PRDM8 STRA13 NOC3L CCDC144BP TRIM5 RNF215 LRFN2 RNF126 BZW1 PENK UBE4B FNDC1 BCAR3 HCFC1 CPXM1 KCNF1 KCNA4 GAD1 PIM1 CDHR1 TNFRSF14 PRKCD SLC35B4
PTPN9 MAP3K4 LOC285847 NXF1 H2BC9 UST LOC440600 ZNF440 TRIM37 TBX18 GATA3 RAB40B ACADVL CEP43 KDM3B ACTL10 AQP3 C21orf58 TCF7L1 LONP1 ANKRD20A4P COPS4 SEC22C SPTB PMPCB
MBOAT1 CTCF RAB6A CCNK PTMS PLCB3 CDK13 SKIC3 MICAL3 LAMA4 RPL15 MIR4647 SH3GL3 MAP4K2 SMIM13 FAM221A ETFDH FXR2 PAIP2 CEP135 QPCT FTX RPL27 TBC1D21 NFIL3
TAF6L NPR1 ANXA5 TNIP2 MIR1181 PRR12 RANBP10 GAPVD1 EID2B OSGEPL1 NPPB AADAT HOXA9 PPY PEG10 ZNF263 ARHGAP42 RRP9 NR0B1 CCL1 ABCD1 GFI1B CPZ RAB4A PCDHB18P
ZBTB45 CORO1C SH3PXD2B TSPAN16 NCEH1 SARAF GJC3 CBX4 FGF1 NPPA-AS1 ADRA2A PCDH12 TTLL12 UBFD1 DHX9 SPAG4 MARCKSL1 CFAP251 TMEM205 PXT1 HMCN1 NDUFAB1 H3C7 RHOQ KIAA1671
WDR18 SLC2A8 PTP4A2 NXN VMO1 H2BC26 DEAF1 TP53I11 LOC100289473 UBASH3B COL23A1 MIR4638 ZNF592 PRR14 INSYN2A RPS6KA2 BMP1 CFLAR DDIT4 FSTL4 CRBN LIN54 UBAC2 SLC9A8 MEX3B
TJP1 ADCYAP1R1 DEMA1 BTG2 PIK3R2 C12orf42 SNRPD3 HDAC11 UFSP1 FLJ36000 ALKBH5 SNORD54 POGK ASB12 DHRS4L1 SLC27A4 KCNA7 SIPA1 ATP6V1F RPS2 ANKLE1 TBCB TMEM141 LOC100507373 NFE2L3
NCBP2 TMEM69 BEX1 ELOA2 GLP2R CD80 NDUFC1 CXorf66 ZNF829 MIRLET7B ZNF346 NFU1 NHS XRCC6 AFTPH CENATAC MIR1306 SPRING1 CFAP210 NPHP3-AS1 DOCK8 DGKA CSH2 RIPK4 PRDM16
ANKFY1 PRSS50 PCDHGB4 DIRC3 YTHDC2 EPCIP-AS1 ZSCAN12 TOX4 RSPH4A LARP7 CCNL2 MCM3AP IARS1 SENP3-EIF4A1 TUFM PCDHAC1 MAP3K15 POLR2J TAGLN COQ10B NUDT17 PAFAH1B2 BAK1 APOM CPS1-IT1
CNEP1R1 LOC284009 SUDS3 DUSP5 PRKAB1 ARG2 C1orf54 ATP9A BCR SDK2 ZFX TAX1BP3 GDPD5 PSG1 PHOSPHO2-KLHL23 LZIC ROR2 RCVRN RGS3 FES SCAND1 PPRC1 SLC9A1 REV1 GRIN2C
LINC02716 POM121L2 CFAP52 RNF43 COL20A1 COX6A1 RAB34 C6orf89 PCDHB13 TCAM1P PARK7 CYRIB PCDHB5 BICD2 SIRAL2 DPP9 TMEFF2 MLX BHLHE40 IFFO1 WDR44 WDR82 LINC03040 ZNF490 KAT6B
MTFR1 MIR24-1 FIBCD1 TBC1D10A JADE3 SETDB2 CLDN6 TMEM161A LOC100268168 RPS24 CENPB CCDC159 ADAMTS16 ZBTB42 APP MED18 RNF141 CGB2 ARHGAP12 C8G OAT ERC2 FAM220A ASB9P1 PNPLA3
CASP2 METTL25 WNT7B DIO3 ELN RPL41 GPR17 ZNF30 CTNNA2 TENM4 CCNI2 SNAI3 MYB PPP1R9B NPY2R RPP14 DYNLL2 CDAN1 ALS2CL BCS1L SAMD10 MBOAT7 SCGB2A2 KCNK15 ATP6V0E1
COBL RXFP3 HACL1 PRNP HYCC1 KIFC3 ZNF525 MIR3131 NMRAL1 TUBBP5 MIR3663 ARRB2 TRIM47 RFK GLIPR1L1 MIR602 SPOCD1 SLCO3A1 SLC5A10 RPS15 NPC1 PDGFRA ITFG2 KLF16 ZNF3
TRIL VAV1 ANKRD18B CLOCK ZBTB8A SYCP2L MIR663B AOC2 CIMIP5 ESRP1 NUDT16L1 GAS1 PIK3IP1 PPARG POLR2I LOC100507501 SFRP5 CUTC TIPE2 WT1 INE1 RGPD8 PRKD2 SEC61A2 PCDHGA5
MCM3AP-AS1 KIAA0040 NBPF10 STK17A BAZ2A EPHA1 MYEOV H2AZ1 RSBN1L ARID4B FAM217B ALAS1 SCN8A CHRNE NFAT5 DEFB123 ERMARD ANKRD46 DIRAS2 VGLL2 PCDHB3 NCAM2 LOC284950 PSMB7 IGF2
MIR375 ADPGK WBP2 SCG2 SLC14A2 SDF2L1 LOC284395 POC1B-GALNT4 LOC643923 TK2 PRKCG WNT1 LONRF2 UQCRC1 LCN8 EFNB2 ZNF14 CERCAM FAM161B TRADD FNDC8 RNF216 CDCA4 NIPAL3 ZNF570
ST3GAL4 NAA50 MYH14 FAM78B ALCAM NOP53 PTPRA MIR148B ANKIB1 OLIG2 ESPN BAZ1B SHISA3 ENTREP2 COL8A2 LTBP2 MIR3687-1 HCG11 GMIP GPRASP1 TM7SF2 HMGA1 XDH MEGF11 SNORD126
SUPT3H TP53BP2 FOXS1 PDLIM1 TDRD12 GLRA2 CCDC6 CRACR2A NES AGBL1 PTPRE MVP DTNBP1 BTC OCA2 KLHL30 FAM229B DCTN1 NEFM TMEM231 OSTF1 IGFBP4 CA2 SEH1L SLC12A9
RASGRP2 IPO9 MACROD1 AIF1L POGLUT2 NAGK NBR1 NME3 ADGRB2 FAM66C WDR70 DNM1 SNAI1 PHF7 ITM2C GDNF TPD52L1 MIR19A PCGF1 TBX6 TPI1 SF3A3 NRF1 RTCB SLC6A6
RALGDS MIR4712 LPCAT1 TMCO6 NECTIN1 TSACC SACK1H PIGC SPRED1 PSMF1 CEMP1 CENPV ZNF256 LIN7C LRATD1 NIF3L1 ZNF17 GSTA4 MIR4540 PCNT IPO7 NEK8 ZNF134 SGMS1 GASK1B
SYTL2 STAG1 AFDN MAP2 GPX8 TEX55 PSMD3 ACOX1 FTCDNL1 INA IGSF22 ZNF700 RPS20 UGT1A5 PCDH8 LINC01963 CCN1 NOL9 CACNA1G NEU1 TMEM82 LINC02870 CHP1 VPS8 ERCC5
ZNF274 EIF2B2 DDX3X MIR3615 IL6R TUBG1 DDX21 LOC113230 LYRM4 ZNF692 LOC653486 HOXB2 KCNIP2 CORO2B MIR1247 FGF18 PROKR1 TRIM58 TMEM243 UNC5CL RPL10 UCKL1 ATP7A EIF4E2 TMTC2
METAP1 NHSL2 IDS CD274 CENPO METTL17 MECR TGFB1 CENPM JRK BAD AKR1B15 AP3M2 BPTF PHLPP1 STX17 DYRK2 DOC2GP SLC60A2 CDC42EP2 ZNF280C NR2E1 AJM1 LINC00518 ATOSB
LOXL1 DECR1 SCARNA16 SLC35E4 PRKCB DNAJB2 SPAST WDR38 KCNJ18 MRGPRF SYNGAP1 FERMT3 LHFPL7 LOC100132352 ANKRD17 PRELID1 DUSP10 PHLDA2 RADIL PRSS56 BYSL LOC730101 ZNF45 FOXQ1 OTP
RIF1 PCOTH METTL5 ZNF180 LOC339593 BPNT2 EPHA10 LOC283194 SPR ELMO1 MYO1F H3P6 EEF2K CUX1 HBQ1 ZNF165 UNC13B SPHK1 UCK1 THUMPD1 DPH1 RHOF ADRA1B AVPI1 G3BP1
KIAA1217 APLN MTX1 INSM1 GRPEL1 PTPRT LINC01465 SHROOM1 DEPP1 HFM1 MYOD1 URB1 NCOA4 SCAF11 RPS26 ABHD3 ZNF527 FBXO17 TMED5 LETM2 BRAF USP2 RPL36A LOC284080 SIX6
TATDN1 SNORD116-3 PPIF ZNF639 SEPTIN9 ACTL6A OTULINL CDKN1C UBE2L6 CASK RILPL1 KLF1 FARS2 PKHD1 COMTD1 ANP32B IKBIP OSCP1 ACTB TLE1 HDGFL3 FAM171A1 LIMK2 GCH1 SIAH2
HBP1 CFAP20 LOC100128239 LPIN3 CYSTM1 MSRB3 TPM4 USP42 PLEKHG4 ACOT13 STIM2 CREG2 EZH1 ANO3 POLR2C MDH2 TMEM39B ELOVL7 EIF1B ANK3 WDR73 NUSAP1 CELF3 ZBTB7B SLC28A2
RAC3 UBA6 CCDC149 BTD STAG2 COX18 LOC153684 TEF LRIG2 NRN1L MAP3K12 EML3 CEP20 CCDC90B ESS2 ETS2 LCA5L NRN1 INPP4B EXOC2 SEMA6A ELL2 CDK5RAP3 SMCR5 NKX2-1
ATXN2L IRF2BP2 LOC284837 CASP6 YPEL5 CEACAM8 DNAAF3 TYSND1 PAX2 HCN2 TRIB3 SELENOM SAA3P STAMBP THSD7A PSG7 ZNF821 NDUFA6 TMEM80 CFAP206 SNHG12 PITPNM1 JKAMP VWCE TNFRSF19
LOC100507600 TUT4 MIR26A1 VNN3P H19 VCP MRGPRG-AS1 MIR133B VPS4A LGI1 PTCD2 HTR1E ZNF551 POLR3H HIPK2 SNORA84 RRAGA PSMA7 TBC1D7 NFIB WDR75 ZNF319 WDR41 KCNH1 CEACAM3
MIR4439 PRCP ERMN KCNS2 KCNH3 CAV1 KMT2D RAPGEF3 PRRT4 LRAT BACE2 SNRPC TUBE1 LOC643542 RALB CSF3 IL13RA2 ELK4 CRLF3 CARD9 FGFBP3 MIR3960 ENOX1 RPL11 TYW5
TRAM2 SLC16A9 CBLL1 ATP5ME ZYG11A CLDN1 CRK DLX2 MAT1A TEX19 ABCA4 CCN2 DLG4 HUNK TESK1 PKP2 CAGE1 IDI1 LOC339803 PSORS1C2 HECW2 NTRK2 MYLK4 MIR4666A KAZALD1
TMEM121 LRRC4C CKLF-CMTM1 ZNF544 OTOP2 CDC42BPG NDUFA13 PDE9A HAPLN3 HMOX2 GREB1 SNORA44 PGAM1 HEY2 GPR142 MUC1 CELF1 MIR4652 SLCO4C1 SIX5 GON7 IFT27 PTMA SAMD4B PRPF38B
ABCA3 ACO2 BAHD1 NPFF PCDHA10 TBC1D8 RBM45 HOXA5 MIR4292 PRICKLE1 DRC1 MIR191 CERS1 PDZD7 AHCYL1 MIS12 EHD3 CEP85 PCDHGB2 GCHFR TK1 CEP126 PPP5C ACTL8 MRPS34
WDR27 MON1A TTYH1 ATG12 NIPSNAP2 MIR1908 SNX33 ERLIN2 EMP2 RNF214 ZCCHC4 CACNA1H EP300 NBPF7P HOXC5 LOC344967 SMARCA1 OR2C3 TTLL1 PCBP2 LINC00207 LAMTOR2 HERPUD1 AJAP1 ASGR1
PPIL6 FAM241B ABHD17C NTMT1 EPOP SUGCT EXOSC6 HECTD2 LCAT ALDH3B1 KRTAP10-6 CHPF LUC7L2 PTPRF WDR62 BTF3 ECI1 HOXB8 TMEM216 RPRML ZNF260 FANCA FAM156A FCHSD2 TBC1D9
SKIL FAM167A RAB33B B4GALT4 RIPOR2 GBX1 LSMEM1 ATP12A CPSF7 GIMAP5 ZYX TRIM52 SFTPA1 ZNF576 TOX MZT2B ZNF436-AS1 RAP2C SMAD3 DHX8 TRMT112 HOXC10 SQOR ASIC1 CHUK
SNORA17A GALNS PPFIBP1 ESRP2 MCF2L-AS1 MARK2P9 ZNF398 DGCR5 MPV17 ASF1A PPP3R1 CHST7 ADORA2B ATP5MJ GUCD1 USP15 CSMD3 MGAT2 GDE1 IL1RAPL2 MRPL11 BRSK2 HEYL ENTPD7 INCENP
SPAG17 SMNDC1 CHCT1 DOK2 IRF1 SNORA64 EIF2S1 MIR33B RAD52 SH2B3 NT5C PCDH7 FUZ TRAPPC10 TBPL1 HELZ2 GJA1 GAB2 SLC35D3 ZNF268 CCDC63 MKS1 RGS4 AGO1 NELFA
FADS3 TRIM14 SNX10 SMIM3 LINC01621 ZBTB48 C9orf163 INTS7 MYG1 CSNK1A1 BMPER BLTP3A COL27A1 GJA10 BEND6 DENR ZCCHC3 CELSR3 MRAS SDHAF2 CDC123 STEAP1B TM2D3 CREB3 NPR2
LZTS2 SPMIP4 SMARCC2 PCDHA3 ODAD1 MIR1915 CHCHD6 ZNF75D ADAMTS2 CCR10 PIK3R5 C1QL4 ZFTA C1QL1 RNF144A AIRIM DNASE1 FLT4 SATL1 IFNAR2 MARCHF5 IPO8 MOV10 ZZZ3 PHKG1
STUM YME1L1 PARP6 KREMEN2 OARD1 MIR4690 PSENEN GJD3 ATP5F1D OXT JADE1 ZEB1 PKN3 FRA10AC1 NANOS1 RASSF5 FLVCR2 LOC100128164 TDP2 FAM117A MIR141 CIAO3 GBA1 ADAMTS17 HEATR6
ZNF843 APOBEC1 IFT22 ERCC4 SERPINB1 HAUS7 C20orf141 CHRNA5 ZSCAN10 MIR3648-1 RBM15B PRNT IL6 MIR4505 ABR MRPL54 ZC3H7B CASP10 ZSWIM6 GDF9 TUBGCP6 TIGD1 URB1-DT CCDC150 CFAP418
FMO4 SLC2A13 SPOPL RBIS INKA1 SPRYD4 VPS37D DNMBP TMEM132E ARRDC1-AS1 LTO1 TAB1 DNAAF9 SPATS2 SLC48A1 SNORA7A MIR3130-2 MCIDAS SCARF2 RAB8A WDR26 DHRS4 OPCML KDM7A ECHDC2
ELAVL4 NPY EI24 SAT1 BDP1 HOXA10-HOXA9 CTDSPL2 LMO1 GPR62 VWA5B2 PCBD2 ARF3 MIR4782 LRP5L ARFRP1 XPR1 DDX42 MCHR1 PLXNA4 MIR937 MYCL NUP205 NDNF BACH2 AANAT
CTPS1 IL17D TMEM272 BCLAF1 KCNK13 CDK17 CYB5D1 ACSM1 GGT6 AP4E1 MMACHC LOX ULBP2 API5 LOC285626 RP9 PDS5B EGLN2 FOXB1 CDKN2D PACS1 ANKRD6 DGKE HNRNPH1 EPC1
LAMTOR1 DNAJC22 DLX6 CLUL1 LOC100132111 CERK IFI27L2 NKAIN3 GLOD4 LOC148413 CPEB1 ERBB3 H3-3A ENC1 TMEM121B HYCC2 SLC30A10 C11orf24 C10orf90 MMP11 PPM1J KRTAP10-7 SNORD1C GBE1 DDIT3
MIR4291 TWSG1 SUMF2 YTHDF1 SRPX SPRYD7 EFL1 RAPGEF6 TRAPPC6A VCF2 ZFTRAF1 NANOS2 LMNB1 DHRS7 TAS1R1 SYT17 SH3RF3 GJB4 SLC24A1 CYP46A1 UBR3 ACSF2 ZFAND4 MARK4 ABCB8
RTL8A ADRA2B MYLIP CEBPE DBP RAB11A EHD2 EGR2 RASSF8 MATN4 TNS3 HMGN3 ADORA1 CXCL12 SCAI MACF1 AP3B1 SURF1 CD8A GSTP1 PHOSPHO2 WIF1 RAB40C ZNF566 H2AC4
ANKAR TMT1B DNLZ KIFC2 RPS4X TEX264 ZNF786 MTFR1L SPRY1 POLDIP3 UBTF FIRRM MGC16275 SMTNL2 ENO1 MCM10 TREX1 LRRK1 ZNRD2 KRI1 NPHP3-ACAD11 ARRDC3 AMMECR1L YDJC THBS3
NUDT3 MATN2 HYAL2 RNF135 FTSJ3 CAPRIN2 CATSPERZ MIR3651 RPL10A FDPS PCDHA6 NME9 LOC63930 TRIM3 SLC25A5 AKAP8L FA2H CPVL GOSR1 KIAA1549 PLGRKT FANCF RHNO1 MIR3167 GGT7
DNPEP FAM184A NUAK2 RPS3A TMEM50A ELMOD1 APC2 PCNX1 SLFN5 ZNFX1 CDK11A HNRNPF A2ML1 HAPLN1 NMRK1 TMEM132E-DT MIR4443 GREB1L ANKRD13B SLC25A19 ZNF808 SS18L1 APBA1 IRX4 ELMOD2
MTHFS MSC SPG7 PTGDS MAGIX DUSP14 DPEP3 SLC16A14 IGFBP6 CATSPERG MIR4520-2 SLC25A44 MASTL WRAP73 TCP11L2 QSER1 USH1G MED4 CCDC83 COIL RBFA ST8SIA1 EXOG SNORD36C P2RY11
RTN4R LRRTM3 ALDOC ABT1 NBR2 ARPC3 LBX2 ESPL1 C4orf46 PIGO DDX55 CACNA1C VCL LGR6 LDLRAD4 LOC100505658 MERTK MIR567 ASRGL1 USF2 LMOD1 GATB PRSS12 ITPR3 CD22
CARMIL1 SPACDR OSBPL3 MIR27A ITPR2 DFFB ZNF703 TMC7 CRIP1 LXN ANGPT4 CD83 HDHD5 NAPB TRA2A EPS8L2 FIS1 KIRREL1 INO80D ZDHHC22 DYNLT2 RHBDL3 TMSB15B CACNB3 MIR196B
NHLRC1 MIR145 TIMM8B FKBP7 NEFH B3GNT7 BMP6 MAPT NFATC2 CDK20 RABGGTA GBX2 RGS10 ADAM17 BICDL2 PPP1R3A SLITRK5 MIR449C EXOSC3 CDH2 CLU MREG OXTR NOL11 TGIF2-RAB5IF
WLS DAPK3 C17orf75 TM4SF20 PARP3 CEP192 TEX35 SRGAP3 SLC29A3 SETBP1 TRAF2 NPHP3 RALGAPA1 MTMR12 MIR184 PAK1 ZSCAN5B MAPKAPK3 CDX1 PHKA2 SPATA24 GDAP2 SCN3A H4C2 FLJ36777
ISG20 FAM131C RBM8A PRR11 RCAN2 ICAM1 LOXHD1 GFM2 EPHX4 PATZ1 PSMD6 EID2 MIR31HG MIR3917 RNF224 EIF2S2 EMX2 LINC00466 ADSS2 DPYSL3 ANKRD31 FXN RHOV ALDH9A1 RPL32P3
MIR3199-1 RHOD MB TBC1D24 SIRT5 MIRLET7I PLSCR3 SNX16 GIPC3 MIR320B1 RPS17 CDIP1 H6PD GTPBP10 EVA1C PKP4 TINF2 GPR160 GYG1 RPL7A RNU11 SPRY4 LOC727896 TMED1 ZNF664
IMP3 CSNK2A2 EVC AGMAT KIF14 GFRA1 ACP2 MRPS33 HCG25 STAT6 CMTM3 C1orf115 CSK PFKFB4 PXDC1 SDHAF4 GP1BB ROMO1 TMEM44 DNAJC11 EMC6 RUBCN LSG1 CHRNA3 NCOR1
RTN4 TMEM221 TLL2 PTH2R LINC00273 RBM10 MLLT3 ERBIN HES1 PSG5 HLA-L CYP27B1 TMEM134 MATN1 CCDC47 MIR3155A KISS1R TMEM266 VKORC1 SNRPE GRIK2 CATSPERD CREB3L1 ALOX12P2 NCKIPSD
CTSO B4GALT6 COLCA1 MIR4696 CATIP SLC23A3 MIR4643 CYFIP2 MIR4664 RAB13 CDIPT PHC1 MIR129-1 RNFT2 ESRRA ZNF555 EXO1 CSRP2 PLPP3 CPE HSPA4L ANKRD30BL SMOC1 CD14 LPAR2
BLOC1S5 MAP3K20 TMED3 KCNG3 ANKRD20A2P WDR6 CLGN CD2BP2 TSSK6 PRAC2 RAB5IF LOC100506746 GRK5 CYP20A1 KCTD15 MIS18BP1 PRPF4 HMGB3P1 EPB41L4B CHDH GALNT14 SELENOV PCCB MEGF9 ANO9
C2CD3 MRPL41 DEFB121 HMSD SOD2 INAVA OR2L13 SLC12A5 SNORA10 ANKK1 TUBGCP3 ZSCAN25 PHETA2 NCOA2 ZNF582 NAGA ATP6V0D1 AAAS ST6GALNAC5 LCN2 FRMD3 NBN C16orf95 ETV1 STIP1
C1QTNF8 MVB12A CRIM1 C1QL3 MGC16025 KCNJ2 TARBP2 FASN PRDX5 SLC4A8 ZBTB34 TBCA KLHL12 MIR4763 SLC60A1 MIR2861 KDM1B ZPBP BCAT1 C12orf57 GMPR IDE NUDT19 RBM22 POLR2J4
IGBP1 PGPEP1 RGCC CMC2 CLCF1 C3orf36 MITD1 SELENOT RRS1 MIR4440 RASGEF1B BIRC7 SYNPO2 SLC31A2 SH2B1 TEDDM1 COL13A1 PALD1 LRP10 NDRG3 TXNDC9 SIK2 KCNJ5-AS1 FOXC1 ENOPH1
ACCS SYN1 KHK EPB41L4A DISP2 AP3S1 XKR6 CALM2 NHEJ1 CCDC18 SLC30A4 IMPA2 FAM216A RALGAPB AMIGO3 TP53INP2 PPP6R3 DKC1 MIR130A RYR3 CEBPA MIR3678 ATL1 TGM2 CCDC107
ZSCAN2 MPST MAMLD1 ZNF764 KIAA1549L MAPKBP1 CAMK4 SP9 SDK1 BTN2A3P PPM1G SPDL1 SPOP WFDC9 LYL1 SLC39A14 TRIM67 GALK1 DMRT2 KLHL8 CT45A1 PNKP MFSD12 EOGT PKN1
STUB1 STX11 FAF2 SBF1 ALPL LYPD6B NDUFV1 TLR6 KRTAP5-5 LOC100499194 RBPMS VPS29 RAX USO1 GLB1L3 ATP6V1D STOML1 LOC100190940 RNF24 CDC26 CAMK2D OR4N5 PLXNB3 KDM5C RHOT1
CNOT11 HAX1 ACRV1 FAT4 NOAZFP STEAP1 BRD3OS FST MT3 MICAL2 CFAP68 DUSP2 ZNF706 ZC4H2 PLEKHG2 LETMD1 SNX19 TULP2 VDR HIVEP3 ACAT1 UBQLN2 ZSCAN29 FXYD7 TEAD2
MIR1322 CC2D1B MED14 MGC72080 BTBD17 SLC22A4 MIR3189 MBTPS1 INPP5K EPHB6 CMSS1 DNER RAB3IP MIR29A CRH KIF1B BBIP1 KATNA1 EIF3F HINT3 TEC PAQR4 CIAO1 TPPP3 CST1
HOXD13 NPDC1 OR2A25 KCNE2 FAAP100 LOC100128076 NPTN MRPL10 DCTPP1 GUK1 DDX11 MIR1538 ISOC1 TNFRSF13C MTF2 FOXG1 DLK2 RAB21 MLLT1 ERC1 SNX13 TPST1 PRKAG1 ZNF442 RELN
CDK9 ZC3H10 BHLHE41 SLC34A1 TREH MELTF-AS1 OGFOD3 UNK BRPF3 GLG1 NEDD4L CAPN7 SNRPD1 DEDD2 TDRD7 JUP ZNF616 SFR1 MIR23AHG HCRTR1 LOC648691 CLYBL INPP5E TREML4 FADS2
FAM167B FAM3C MYO5B ATCAY CYP2A6 THAP3 ZNF114 HDAC5 EDAR H3C2 LINC00475 ATF4 SPRTN GDPGP1 SEPHS2 TRA2B KPTN CNNM2 NR4A1 NPR3 AGRN NOL3 AARS2 NDUFAF3 APOL4
PEX26 MIR4784 MIR24-2 PLA2G4D CDC20 GALR2 PLXNA2 FAM76A SH3GLB1 GRIN3B PRPF38A PVRIG CRPPA INSL6 HEPACAM2 CA11 FAM162A REXO2 MBD6 GPR161 STMN1 CST5 NUDT22 SLC14A1 ANGEL1
ATG16L1 AHCY FLJ42351 PRKAA1 TNFRSF12A CAB39 PLBD2 AURKAIP1 MRPL42 MIR20A PRSS30P PRIM2 LIMD1 FRMD6-AS1 NUP210P1 CEP57 FRMPD4 PPP1R3E FAM225B APOB BASP1 SNRPD2 CX3CL1 ZNF425 ALDH5A1
CYB5R1 VPS26A PTPN14 GCLC PARM1 FPGS CA10 DENND2C H1-10-AS1 MRPL30 H2BW1 PRELID2 ZBTB33 LOC100630923 DEPTOR CT62 ARL4A TRIM13 LOC339874 IFT46 PTDSS2 NKIRAS1 FLRT2 GAMT FEM1A
ATG16L2 CASKIN1 BPIFA2 LOC154449 APRT CDYL2 MIR4322 PNO1 NDC1 SOAT1 SCNN1A COG2 TST LRRC3C SH2D5 KLC3 SLC35A1 SCGB1C1 ZNF503-AS2 SPEF2 PGBD2 C1orf35 CSTF3 UQCR11 ACER2
MAGEB2 BEST4 PCDHGA12 BCRP2 TGFB3 CTNNA3 ZNF648 SAXO4 PIGV NFS1 ASB13 TBC1D2B DUSP12 SLC7A5P2 TSNAXIP1 DTD1 PTH2 PIPOX TTLL11 EPHA2 FAM177B NXT1 MRPL51 LOC100288069 RHCG
PRDM1 TOMM6 SOCS1 CHST11 KRT17 MSL3 FAS ADGRG3 EEA1 METTL23 SBDS CEBPD PDE3A SMIM11 SLC39A1 BANP DMAC2 ACER3 COQ8B SLC18B1 PIEZO1 IL27RA RASEF ABHD15 CREBRF
FCN3 MIR4645 KMT5A STX16-NPEPL1 GARIN1A PSG8 IFNG MARCHF9 ALG9 NSFL1C LOC730668 GSTA1 SYT8 GHR ETV7 MIR92B PSG3 PLCB1 NMNAT1 SEPT5-GP1BB EPB41L2 YTHDF2 SLC13A5 EFNB1 TECTA
PTPRD DAZAP1 SNORD24 ZNF559-ZNF177 RSF1 KIFBP TDRD3 P4HA3 BOD1L1 RPL23AP82 CEP104 SRSF3 TRIB1 GPS2 SCAND3 NPHS1 NGFR ELMO3 C22orf31 ADSL TNFRSF11A CMTM4 ERI2 AGAP1 GDPD3
CDRT15P3 HAS2

Gene set: CTCF_HEK293_hg19_2
